TG(20:2n6/20:4(5Z,8Z,11Z,14Z)/22:5(4Z,7Z,10Z,13Z,16Z))
Homo sapiens, Harmonizome dataset HMDB Metabolites of Enzymes

Link: http://www.hmdb.ca/metabolites/HMDB53516
Set type: metabolite
Association: protein-metabolite associations by manual literature curation
Measurement: association by literature curation

Genes (34):
- APOA1 (apolipoprotein A1)
- APOA4 (apolipoprotein A4)
- APOA5 (apolipoprotein A5)
- APOB (apolipoprotein B)
- APOC3 (apolipoprotein C3)
- APOE (apolipoprotein E)
- CD36 (CD36 molecule (CD36 blood group))
- CEL (carboxyl ester lipase)
- CES1 (carboxylesterase 1)
- CETP (cholesteryl ester transfer protein)
- CPT1A (carnitine palmitoyltransferase 1A)
- CPT1B (carnitine palmitoyltransferase 1B)
- CPT2 (carnitine palmitoyltransferase 2)
- DGAT1 (diacylglycerol O-acyltransferase 1)
- DGAT2 (diacylglycerol O-acyltransferase 2)
- LIPA (lipase A, lysosomal acid type)
- LIPC (lipase C, hepatic type)
- LIPE (lipase E, hormone sensitive type)
- LIPF (lipase F, gastric type)
- LIPG (lipase G, endothelial type)
- LPL (lipoprotein lipase)
- MGLL (monoglyceride lipase)
- MOGAT1 (monoacylglycerol O-acyltransferase 1)
- MOGAT2 (monoacylglycerol O-acyltransferase 2)
- MOGAT3 (monoacylglycerol O-acyltransferase 3)
- MTTP (microsomal triglyceride transfer protein)
- P4HB (prolyl 4-hydroxylase subunit beta)
- PLB1 (phospholipase B1)
- PNLIP (pancreatic lipase)
- PNLIPRP1 (pancreatic lipase related protein 1)
- PNLIPRP2 (pancreatic lipase related protein 2 (gene/pseudogene))
- PNPLA3 (patatin like domain 3, 1-acylglycerol-3-phosphate O-acyltransferase)
- PNPLA4 (patatin like domain 4, phospholipase and triacylglycerol lipase)
- SLC27A1 (solute carrier family 27 member 1)
